decreased protein phosphorylation during salt stress
Schizosaccharomyces pombe, PomBase single-locus phenotype annotations

A cellular process phenotype observed in the vegetative growth phase of the life cycle in which the phosphorylation of one or more specific proteins, or of specific protein sites, occurs to a lower extent than normal when the cell is subject to salt stress.

Identifier: FYPO:0001885
Synonyms: decreased protein phosphorylation during salt stress during vegetative growth; reduced protein phosphorylation during salt stress
Parent terms: is a decreased protein phosphorylation during vegetative growth

Genes whose perturbation gives this phenotype (16):
- mcs4 (response regulator Mcs4): mcs4delta (deletion, Western blot assay) PMID:10749922
- pyp1 (protein tyrosine phosphatase Pyp1): pyp1+ (wild_type, Overexpression, Western blot assay) PMID:10398679
- epe1 (Jmjc domain-containing protein Epe1): epe1delta (deletion, Western blot assay) PMID:28600551
- cfr1 (CHS5-like protein Cfr1): cfr1delta (deletion, Western blot assay) PMID:39540318
- sin1 (MAP kinase-interacting protein Sin1): sin1delta (deletion, cell growth assay) PMID:10428959
- rnc1 (RNA-binding protein Rnc1): rnc1delta (deletion, Western blot assay) PMID:31911490; rnc1(S/T6A) (amino_acid_mutation, Not assayed or wild type, Western blot assay) PMID:31911490; rnc1(m3KH) (amino_acid_mutation, Not assayed or wild type, Western blot assay) PMID:31911490
- rgf1 (RhoGEF family guanine nucleotide exchange factor Rgf1): rgf1delta (deletion, Western blot assay) PMID:19037094; rgf1-PTTRdelta (partial_amino_acid_deletion, Not assayed or wild type, Western blot assay) PMID:19037094
- wis4 (MAP kinase kinase kinase Wis4): wis4delta (deletion, Western blot assay) PMID:23389634; wis4-K1066M (amino_acid_mutation, Not assayed or wild type, Western blot assay) PMID:23389634; wis4deltaCMiN (partial_amino_acid_deletion, Not assayed or wild type, Western blot assay) PMID:23389634
- wis1 (mitogen-activated protein kinase kinase Wis1): wis1-DD (amino_acid_mutation, Not assayed or wild type, Western blot assay) PMID:10749922; wis1-DD (amino_acid_mutation, Not assayed or wild type, Western blot assay) PMID:12080074; wis1-DD (amino_acid_mutation, Not assayed or wild type, Western blot assay) PMID:19625445
- ent3 (ENTH/VHS domain-containing protein Ent3): ent3delta (deletion, Western blot assay) PMID:39540318
- bch1 (ChAPs family protein): bch1delta (deletion, Western blot assay) PMID:39540318
- rho2 (Rho family GTPase Rho2): rho2delta (deletion, Western blot assay) PMID:18793338
- win1 (MAP kinase kinase kinase Win1): win1-K1149M (amino_acid_mutation, Not assayed or wild type, Western blot assay) PMID:23389634; win1deltaCMiN (partial_amino_acid_deletion, Not assayed or wild type, transcript expression level) PMID:23389634; win1-1 (unknown, Not assayed or wild type, Western blot assay) PMID:23389634
- apm1 (AP-1 complex subunit mu): apm1delta (deletion, Western blot assay) PMID:39540318
- sty1 (mitogen-activated protein kinase Sty1): sty1delta (deletion, gel electrophoresis) PMID:8824587
- rga2 (putative Rho-type GTPase-activating protein Rga2): rga2+ (wild_type, Overexpression, Western blot assay) PMID:18793338
